# Zfp799

Organism: Mus musculus
Source: miEAA, miRTarBase mature

microRNAs (18):
- mmu-miR-3963
- mmu-miR-495-3p
- mmu-miR-3082-5p
- mmu-miR-3089-5p
- mmu-miR-10b-5p
- mmu-miR-546
- mmu-miR-1192
- mmu-miR-24-3p
- mmu-miR-339-5p
- mmu-miR-5135
- mmu-miR-3106-5p
- mmu-miR-5113
- mmu-miR-139-5p
- mmu-miR-10a-5p
- mmu-miR-759
- mmu-miR-1195
- mmu-miR-804
- mmu-miR-706
